# GOBP_LIPOPOLYSACCHARIDE_MEDIATED_SIGNALING_PATHWAY

Organism: Mus musculus
Source: MSigDB 2026.2.Mm, GO biological process

lipopolysaccharide-mediated signaling pathway

Members (75):
- Acod1 (aconitate decarboxylase 1)
- Akt1 (Akt serine/threonine kinase 1)
- Bcl10 (B cell leukemia/lymphoma 10)
- Bmp6 (bone morphogenetic protein 6)
- Bpi (bactericidal permeablility increasing protein)
- Cactin (cactin, spliceosome C complex subunit)
- Cd14 (CD14 antigen)
- Cd180 (CD180 antigen)
- Cd55 (CD55 molecule, decay accelerating factor for complement)
- Cd55b (CD55 molecule, decay accelerating factor for complement B)
- Cd6 (CD6 antigen)
- Cd84 (CD84 antigen)
- Cx3cl1 (C-X3-C motif chemokine ligand 1)
- Defb21 (defensin beta 21)
- Gsk3a (glycogen synthase kinase 3 alpha)
- Gsk3b (glycogen synthase kinase 3 beta)
- Il1b (interleukin 1 beta)
- Irak1 (interleukin-1 receptor-associated kinase 1)
- Irak2 (interleukin-1 receptor-associated kinase 2)
- Irak3 (interleukin-1 receptor-associated kinase 3)
- Irak4 (interleukin-1 receptor-associated kinase 4)
- Irf3 (interferon regulatory factor 3)
- Jak2 (Janus kinase 2)
- Lbp (lipopolysaccharide binding protein)
- Ltf (lactotransferrin)
- Ly86 (lymphocyte antigen 86)
- Ly96 (lymphocyte antigen 96)
- Lyn (Lyn proto-oncogene, Src family tyrosine kinase)
- Malt1 (MALT1 paracaspase)
- Mapk1 (mitogen-activated protein kinase 1)
- Mapk14 (mitogen-activated protein kinase 14)
- Mapk3 (mitogen-activated protein kinase 3)
- Mif (macrophage migration inhibitory factor (glycosylation-inhibiting factor))
- Mtdh (metadherin)
- Myd88 (myeloid differentiation primary response gene 88)
- Nfkbia (nuclear factor of kappa light polypeptide gene enhancer in B cells inhibitor, alpha)
- Nfkbil1 (nuclear factor of kappa light polypeptide gene enhancer in B cells inhibitor like 1)
- Nos3 (nitric oxide synthase 3, endothelial cell)
- Nr2c2 (nuclear receptor subfamily 2, group C, member 2)
- Plcg2 (phospholipase C, gamma 2)
- Prdm1 (PR domain containing 1, with ZNF domain)
- Prdx2 (peroxiredoxin 2)
- Prkca (protein kinase C, alpha)
- Prkce (protein kinase C, epsilon)
- Ptafr (platelet-activating factor receptor)
- Ptpn11 (protein tyrosine phosphatase, non-receptor type 11)
- Ptpn22 (protein tyrosine phosphatase, non-receptor type 22 (lymphoid))
- Ptpn6 (protein tyrosine phosphatase, non-receptor type 6)
- Pxn (paxillin)
- Rela (Rela proto-oncogene, NFKB subunit)
- Ripk2 (receptor (TNFRSF)-interacting serine-threonine kinase 2)
- Sash1 (SAM and SH3 domain containing 1)
- Scarb1 (scavenger receptor class B, member 1)
- Scimp (SLP adaptor and CSK interacting membrane protein)
- Serpine1 (serine (or cysteine) peptidase inhibitor, clade E, member 1)
- Sirpa (signal-regulatory protein alpha)
- Spi1 (Spi-1 proto-oncogene)
- Stat1 (signal transducer and activator of transcription 1)
- Ticam1 (TIR domain containing adaptor molecule 1)
- Tifab (TRAF-interacting protein with forkhead-associated domain, family member B)
- Tlr1 (toll-like receptor 1)
- Tlr2 (toll-like receptor 2)
- Tlr4 (toll-like receptor 4)
- Tlr6 (toll-like receptor 6)
- Tnf (tumor necrosis factor)
- Tnfaip3 (tumor necrosis factor, alpha-induced protein 3)
- Traf6 (TNF receptor-associated factor 6)
- Trem2 (triggering receptor expressed on myeloid cells 2)
- Trib1 (tribbles pseudokinase 1)
- Trim12c (tripartite motif-containing 12C)
- Trim30a (tripartite motif-containing 30A)
- Trim30c (tripartite motif-containing 30C)
- Trim30d (tripartite motif-containing 30D)
- Trim5 (tripartite motif-containing 5)
- Tut4 (terminal uridylyl transferase 4)

Exact source: GO:0031663
